Relations of Homo sapiens GNB1L in MSigDB transcription factor motif sets, through Pathway Commons

GNB1L has its expression controlled by AR; CDX2; ETS2; GATA1; HOXA9; LEF1; MEIS1; NR3C1; POU2F1; POU3F1; POU6F1; TCF3.